Organism: Mus musculus
Source: MSigDB 2026.2.Mm, Mammalian Phenotype Ontology

Members (19):
- Dnajc5 (DnaJ heat shock protein family (Hsp40) member C5)
- Ednra (endothelin receptor type A)
- Chd7 (chromodomain helicase DNA binding protein 7)
- Nog (noggin)
- Pou4f3 (POU domain, class 4, transcription factor 3)
- Emx2 (empty spiracles homeobox 2)
- Six1 (sine oculis-related homeobox 1)
- Rpl38 (ribosomal protein L38)
- Tmem43 (transmembrane protein 43)
- Sall1 (spalt like transcription factor 1)
- Scube3 (signal peptide, CUB domain, EGF-like 3)
- Pou3f4 (POU domain, class 3, transcription factor 4)
- Tfap2a (transcription factor AP-2, alpha)
- Enpp1 (ectonucleotide pyrophosphatase/phosphodiesterase 1)
- Sall4 (spalt like transcription factor 4)
- Eya1 (EYA transcriptional coactivator and phosphatase 1)
- Dlx1 (distal-less homeobox 1)
- Tgif1 (TGFB-induced factor homeobox 1)
- Naglu (alpha-N-acetylglucosaminidase (Sanfilippo disease IIIB))

Gene list: MP_CONDUCTIVE_HEARING_IMPAIRMENT
reduction in the ability to hear due to lesions in the external auditory canal or middle ear
Exact source: MP:0006326
